Organism: Arabidopsis thaliana
Source: Gene Ontology annotations
Aspect: biological process
Evidence codes: IEA electronic annotation; IGI genetic interaction; IMP mutant phenotype

Genes annotated directly (19):
- PIN1 (Auxin efflux carrier family protein): acts upstream of or within, IMP PMID:20407025
- ENP (Phototropic-responsive NPH3 family protein): acts upstream of or within, IGI with YUC1, YUC4 PMID:18000043
- SPL3 (squamosa promoter binding protein-like 3): acts upstream of or within, IMP PMID:17217458
- TCP15 (TCP family transcription factor): acts upstream of or within, IGI with TCP14 PMID:21668538
- AT3G46110 (UPSTREAM OF FLC-like protein (DUF966)): involved in, IMP PMID:31207460
- AT1G09230 (RNA-binding (RRM/RBD/RNP motifs) family protein): involved in, IMP PMID:24606192
- PFN2 (profilin 2): acts upstream of or within, IMP PMID:26160044
- MKK5 (MAP kinase kinase 5): acts upstream of or within, IGI with MKK4 PMID:23263767 | involved in, IEA
- YDA (Protein kinase superfamily protein): acts upstream of or within, IMP PMID:23263767
- MPK3 (mitogen-activated protein kinase 3): acts upstream of or within, IGI with MPK6 PMID:23263767
- MET1 (methyltransferase 1): acts upstream of or within, IMP PMID:37795677
- BNS (bonsai): acts upstream of or within, IMP PMID:17627280
- RPT2a (regulatory particle AAA-ATPase 2A): acts upstream of or within, IMP PMID:37795677
- MPK6 (MAP kinase 6): acts upstream of or within, IMP PMID:23263767
- RPL27AB (Ribosomal protein L18e/L15 superfamily protein): acts upstream of or within, IMP PMID:21448008
- BLH8 (BEL1-like homeodomain 8): acts upstream of or within, IGI with RPL, LFY PMID:16741748
- TCP14 (TEOSINTE BRANCHED, cycloidea and PCF (TCP) 14): acts upstream of or within, IGI with TCP15 PMID:21668538
- MKK4 (mitogen-activated protein kinase kinase 4): acts upstream of or within, IGI with MKK5 PMID:23263767 | involved in, IEA
- PRF1 (profilin 1): acts upstream of or within, IMP PMID:26160044

Further genes annotated to more specific terms (7):
ABCB20 ABCB6 AFO BIG BOB1 ER NAC036

GO term: inflorescence development
The process whose specific outcome is the progression of an inflorescence over time, from its formation to the mature structure.
Identifier: GO:0010229
Parent terms: is a reproductive shoot system development
Child terms with annotated genes: inflorescence meristem growth (2); inflorescence morphogenesis (5)
